Organism: Mus musculus
Source: miEAA, GO Annotations indirect mature

microRNAs (4):
- mmu-miR-136-5p
- mmu-miR-23a-3p
- mmu-miR-29b-3p
- mmu-miR-873a-5p

microRNA set: negative regulation of granuloma formation (GO:0002632)
